Organism: Mus musculus
Source: Mouse Genome Informatics, Mammalian Phenotype annotations of single-gene genotypes

Genes whose perturbation gives this phenotype (2):
- Pgap1 (post-GPI attachment to proteins 1): Pgap1<oto>/Pgap1<oto> PMID:10529425; Pgap1<tm1Osb>/Pgap1<tm1Osb> PMID:17711852
- Otx2 (orthodenticle homeobox 2): Otx2<tm2(Otx1)Sia>/Otx2<tm2(Otx1)Sia> PMID:9895322

Phenotype: otocephaly
a structural anomaly of the head consisting of absence or malformation of the lower jaw and the ears united or closely approaching below the face
Identifier: MP:0009578
Parent terms: is a abnormal head shape
